# Myb complex

Organism: Drosophila melanogaster
Source: Gene Ontology annotations
Aspect: cellular component
Evidence codes: IBA biological aspect of ancestor; IDA direct assay

A multisubunit complex consisting of Myb and other proteins that regulates site specific DNA replication, gene amplification and transcriptional repression.

Genes annotated directly (12):
- l(3)mbt (lethal (3) malignant brain tumor): part of, IDA PMID:15545624
- E2f2 (E2F transcription factor 2): part of, IDA PMID:15479636; IDA PMID:15545624
- lin-52 (lin-52): part of, IDA PMID:15545624
- mip40 (Myb-interacting protein 40): part of, IDA PMID:12490953; IDA PMID:15479636; IDA PMID:15545624; IBA
- Caf1-55 (Chromatin assembly factor 1, p55 subunit): part of, IDA PMID:12490953; IDA PMID:15479636; IDA PMID:15545624
- Dp (DP transcription factor): part of, IDA PMID:15479636; IDA PMID:15545624
- mip120 (Myb-interacting protein 120): part of, IDA PMID:12490953; IDA PMID:15479636
- Rbf2 (Retinoblastoma-family protein 2): part of, IDA PMID:15479636; IDA PMID:15545624
- HDAC1 (Histone deacetylase 1): part of, IDA PMID:15545624
- Myb (Myb oncogene-like): part of, IDA PMID:12490953; IDA PMID:15479636; IDA PMID:15545624
- Rbf (Retinoblastoma-family protein): part of, IDA PMID:15479636; IDA PMID:15545624
- mip130 (Myb-interacting protein 130): part of, IDA PMID:12490953; IDA PMID:15479636

Identifier: GO:0031523
Synonyms: Myeloblastosis proto-oncogene protein complex
Parent terms: is a nuclear protein-containing complex
